# Lacrimal gland hypoplasia

Organism: Homo sapiens
Source: Human Phenotype Ontology gene annotations

Underdevelopment of the lacrimal gland.

Genes with this phenotype in their diseases (4):
- FGF10 (fibroblast growth factor 10): aplasia of lacrimal and salivary glands (OMIM:180920)
- FGFR2 (fibroblast growth factor receptor 2): LADD syndrome 1 (OMIM:149730)
- FOXL2 (forkhead box L2): Blepharophimosis-ptosis-epicanthus inversus syndrome plus (ORPHA:572333, occasional)
- SOX10 (SRY-box transcription factor 10): Waardenburg syndrome type 4C (OMIM:613266, occasional)

Identifier: HP:0007732
Synonyms: Hypoplastic lacrimal gland; Underdeveloped tear gland
Parent terms: is a Aplastic/hypoplastic lacrimal glands
